Organism: Mus musculus
Source: Alliance of Genome Resources disease annotations
Evidence codes: IEA electronic annotation; TAS traceable author statement

Associated genes (1):
- Gja1 (gap junction protein, alpha 1): implicated, TAS (Gja1<tm8Kwi>) PMID:18003637; TAS (Gja1<tm3Gfi>) PMID:18077386; TAS (Gja1<tm1Dlg>) PMID:17311295; 1 more | implicated via orthology, IEA based on GJA1 (Hsa)

Disease: oculodentodigital dysplasia
A syndrome characterized by craniofacial, neurologic, limb and ocular abnormalities.
Identifier: DOID:0060291
Synonyms: oculo-dento-digital dysplasia; oculodentodigital syndrome; Oculo-Dento-Osseous Dysplasia; Oculodentoosseous Dysplasia; ODDD; ODD syndrome
Parent terms: is a syndactyly; is a syndrome; is a Congenital Foot Deformities; is a Eye Abnormalities; is a Craniofacial Abnormalities; is a Tooth Abnormalities
